Organism: Homo sapiens
Source: miEAA, miRTarBase mature

microRNAs (60):
- hsa-miR-6880-5p
- hsa-miR-4270
- hsa-miR-3613-3p
- hsa-miR-4722-5p
- hsa-miR-4441
- hsa-miR-940
- hsa-miR-371b-5p
- hsa-miR-652-3p
- hsa-miR-31-5p
- hsa-miR-4670-3p
- hsa-miR-1321
- hsa-miR-933
- hsa-miR-3120-5p
- hsa-miR-616-5p
- hsa-miR-4649-3p
- hsa-miR-5690
- hsa-miR-6746-5p
- hsa-miR-4478
- hsa-miR-377-5p
- hsa-miR-6754-5p
- hsa-miR-4742-5p
- hsa-miR-1827
- hsa-miR-15b-3p
- hsa-miR-873-3p
- hsa-miR-3929
- hsa-miR-373-5p
- hsa-miR-6864-3p
- hsa-miR-6807-5p
- hsa-miR-6771-5p
- hsa-miR-665
- hsa-miR-4768-3p
- hsa-miR-3664-5p
- hsa-miR-6893-5p
- hsa-miR-485-5p
- hsa-miR-7160-5p
- hsa-miR-4756-5p
- hsa-miR-372-5p
- hsa-miR-203a-3p
- hsa-miR-3672
- hsa-miR-211-3p
- hsa-miR-6884-5p
- hsa-miR-7847-3p
- hsa-miR-4522
- hsa-miR-455-3p
- hsa-miR-5192
- hsa-miR-6134
- hsa-miR-6808-5p
- hsa-miR-193b-3p
- hsa-miR-5093
- hsa-miR-6851-5p
- hsa-miR-6086
- hsa-miR-6510-3p
- hsa-miR-4739
- hsa-miR-6799-5p
- hsa-miR-5586-3p
- hsa-miR-3689d
- hsa-miR-6516-5p
- hsa-let-7i-3p
- hsa-miR-371a-5p
- hsa-miR-759

microRNA set: MXRA7
